Organism: Homo sapiens
Source: miEAA, miRPathDB GO Biological process mature

microRNAs (2):
- hsa-miR-130a-3p
- hsa-miR-433-3p

microRNA set: regulation of odontogenesis
